# heterochromatin organization (GO:0070828)

Organism: Mus musculus
Source: miEAA, GO Annotations indirect mature

microRNAs (40):
mmu-miR-5119 mmu-miR-453 mmu-miR-340-5p mmu-miR-26a-5p mmu-miR-9-5p mmu-miR-465b-5p mmu-miR-541-5p mmu-miR-466g mmu-miR-27a-5p mmu-miR-149-5p mmu-miR-133a-3p mmu-miR-301b-3p mmu-miR-669f-3p mmu-miR-674-5p mmu-miR-22-3p mmu-miR-1947-5p mmu-miR-329-3p mmu-miR-3066-5p mmu-miR-3071-5p mmu-miR-129-5p mmu-miR-465c-5p mmu-miR-24-3p mmu-miR-30c-5p mmu-miR-30a-5p mmu-miR-125b-5p
mmu-miR-717 mmu-miR-362-3p mmu-miR-5110 mmu-miR-7b-5p mmu-miR-1298-5p mmu-miR-3473d mmu-miR-882 mmu-miR-185-5p mmu-miR-150-5p mmu-miR-712-5p mmu-miR-3473a mmu-miR-434-3p mmu-miR-465a-5p mmu-miR-3097-3p mmu-miR-34b-5p
